Cancer stem cell, Skin, Cutaneous Squamous Cell Carcinoma
Homo sapiens, CellMarker 2.0

Papers: Sox2, a marker for stem-like tumor cells in skin squamous cell carcinoma and hedgehog subgroup medulloblastoma. The EMBO journal 2014 (PMID 25061226) | The prognostic value of inositol polyphosphate 5-phosphatase in cutaneous squamous cell carcinoma. Journal of the American Academy of Dermatology 2019 (PMID 30359624)
Tissue: Skin
Condition: Cutaneous Squamous Cell Carcinoma

Marker genes (2):
- PROM1 (prominin 1): reported as CD133; experiment (PMID 30359624)
- SOX2 (SRY-box transcription factor 2): experiment (PMID 25061226)
